DNA metabolic process
Dictyostelium discoideum, Gene Ontology annotations

Any cellular metabolic process involving deoxyribonucleic acid. This is one of the two main types of nucleic acid, consisting of a long, unbranched macromolecule formed from one, or more commonly, two, strands of linked deoxyribonucleotides.

Identifier: GO:0006259
Synonyms: cellular DNA metabolism; DNA metabolism
Parent terms: is a nucleic acid metabolic process
Child terms with annotated genes: telomere maintenance (19); DNA double-strand break processing (6); removal of nonhomologous ends (1); DNA replication (78); DNA topological change (4); DNA replication initiation (20); DNA repair (204); base-excision repair, AP site formation (4); base-excision repair, gap-filling (2); nucleotide-excision repair, DNA gap filling (4); DNA damage tolerance (11); DNA modification (1); DNA catabolic process (18); DNA recombination (137); DNA integration (50); DNA strand elongation (19); mitochondrial DNA metabolic process (2); DNA replication, Okazaki fragment processing (1); meiotic DNA double-strand break formation (1); DNA strand invasion (6); maintenance of DNA repeat elements (2); DNA-templated DNA replication maintenance of fidelity (12); DNA biosynthetic process (125)
Aspect: biological process
Further genes annotated only to more specific terms: 384
Evidence codes: IEA electronic annotation

Genes annotated directly: involved in, IEA (24):
- DDB_G0267616 (hypothetical protein)
- DDB_G0270642 (hypothetical protein)
- DDB_G0270644 (hypothetical protein)
- DDB_G0270850 (hypothetical protein)
- DDB_G0270958 (hypothetical protein)
- DDB_G0273139 (hypothetical protein)
- DDB_G0273611 (hypothetical protein)
- DDB_G0274777 (DEAD/DEAH box helicase domain-containing protein)
- DDB_G0282679 (hypothetical protein)
- DDB_G0285205 (CHR group protein)
- DDB_G0289221 (deoxyribonuclease II family protein)
- DDB_G0289407 (deoxyribonuclease II family protein)
- DDB_G0290837 (hypothetical protein)
- DDB_G0291033 (hypothetical protein)
- DDB_G0295749 (deoxyribonuclease II family protein)
- dnase2 (deoxyribonuclease II)
- hus1 (checkpoint clamp complex protein)
- ino80 (CHR group protein)
- polA (3'-5' exonuclease domain-containing protein)
- polB (DNA polymerase X family protein)
- polZ (DNA polymerase zeta catalytic subunit)
- recA (DNA recombination protein)
- top2 (DNA topoisomerase II)
- top2mt (DNA topoisomerase II)
